Organism: Bos taurus
Source: Gene Ontology annotations
Aspect: cellular component
Evidence codes: IEA electronic annotation; ISS sequence or structural similarity

Genes annotated directly (8):
- EME1 (essential meiotic structure-specific endonuclease 1): is active in, IEA
- EXOSC9 (exosome component 9): located in, IEA; ISS
- HMGA2 (high mobility group AT-hook 2): located in, ISS
- NCAPD2 (non-SMC condensin I complex subunit D2): colocalizes with, IEA
- RAD51 (RAD51 recombinase): located in, ISS; IEA
- SMC2 (structural maintenance of chromosomes 2): located in, ISS; IEA
- TOP1 (DNA topoisomerase I): colocalizes with, IEA
- TOP2A (DNA topoisomerase II alpha): colocalizes with, IEA

Genes annotated directly: located in, IEA (7):
- SLX4 (SLX4 structure-specific endonuclease subunit)
- MACROH2A1 (macroH2A.1 histone)
- SETX (senataxin)
- ATRX (ATRX chromatin remodeler)
- SMARCB1 (SWI/SNF related, matrix associated, actin dependent regulator of chromatin, subfamily b, member 1)
- FIGNL1 (fidgetin like 1)
- BLM (BLM RecQ like helicase)

Further genes annotated to more specific terms (150):
- TUBG1 (tubulin gamma 1)
- TREX1 (three prime repair exonuclease 1)
- ORC5 (origin recognition complex subunit 5)
- SMCHD1 (structural maintenance of chromosomes flexible hinge domain containing 1)
- ACTL6A (actin like 6A)
- PARP1 (poly(ADP-ribose) polymerase 1)
- KAT5 (lysine acetyltransferase 5)
- DHX9 (DExH-box helicase 9)
- REV1 (REV1 DNA directed polymerase)
- INO80E (INO80 complex subunit E)
- INO80B (INO80 complex subunit B)
- MMS22L (MMS22 like, DNA repair protein)
- MCM7 (minichromosome maintenance complex component 7)
- TEX11 (testis expressed 11)
- ORC1 (origin recognition complex subunit 1)
- ORC2 (origin recognition complex subunit 2)
- CFDP1 (chromatin remodeling protein CFDP1)
- LOC101906569 (breast cancer metastasis-suppressor 1-like protein)
- MEI4 (meiotic double-stranded break formation protein 4)
- POLE (DNA polymerase epsilon, catalytic subunit)
- TFPT (TCF3 fusion partner)
- BRCA1 (BRCA1 DNA repair associated)
- INO80 (INO80 complex ATPase subunit)
- POLD1 (DNA polymerase delta 1, catalytic subunit)
- CPSF6 (cleavage and polyadenylation specific factor 6)
- POLD3 (DNA polymerase delta 3, accessory subunit)
- FKBP6 (FKBP prolyl isomerase family member 6 (inactive))
- MCM3 (minichromosome maintenance complex component 3)
- RAD9B (RAD9 checkpoint clamp component B)
- TIMELESS (timeless circadian regulator)
- SMARCA5 (SWI/SNF related, matrix associated, actin dependent regulator of chromatin, subfamily a, member 5)
- RAD9A (RAD9 checkpoint clamp component A)
- SFR1 (SWI5 dependent homologous recombination repair protein 1)
- SYCP3 (synaptonemal complex protein 3)
- REC8 (REC8 meiotic recombination protein)
- ORC6 (origin recognition complex subunit 6)
- SYCE1 (synaptonemal complex central element protein 1)
- YY1 (YY1 transcription factor)
- A0A3Q1MFW6
- NUFIP1
- INO80C (INO80 complex subunit C)
- HUS1 (HUS1 checkpoint clamp component)
- BAZ1B (bromodomain adjacent to zinc finger domain 1B)
- HDAC2 (histone deacetylase 2)
- GINS3 (GINS complex subunit 3)
- ETAA1 (ETAA1 activator of ATR kinase)
- LRWD1 (leucine rich repeats and WD repeat domain containing 1)
- MCRS1 (microspherule protein 1)
- PRIM2 (DNA primase subunit 2)
- SMC4 (structural maintenance of chromosomes 4)
- KIFAP3 (kinesin associated protein 3)
- HORMAD2 (HORMA domain containing 2)
- RAD1 (RAD1 checkpoint DNA exonuclease)
- PSMC3IP (PSMC3 interacting protein)
- ORC3 (origin recognition complex subunit 3)
- SWI5 (SWI5 homologous recombination repair protein)
- SUN2 (Sad1 and UNC84 domain containing 2)
- IHO1 (interactor of HORMAD1 1)
- ING2 (inhibitor of growth family member 2)
- ZNHIT1 (zinc finger HIT-type containing 1)
- GINS4 (GINS complex subunit 4)
- NOL6 (nucleolar protein 6)
- HELB (DNA helicase B)
- POLD2 (DNA polymerase delta 2, accessory subunit)
- ING3 (inhibitor of growth family member 3)
- BRMS1L (BRMS1 like transcriptional repressor)
- ADD3 (adducin 3)
- ZRANB3 (zinc finger RANBP2-type containing 3)
- CHEK1 (checkpoint kinase 1)
- POLE3 (DNA polymerase epsilon 3, accessory subunit)
- SRCAP (Snf2 related CREBBP activator protein)
- PLK1 (polo like kinase 1)
- MCM2 (minichromosome maintenance complex component 2)
- GINS1 (GINS complex subunit 1)
- KASH5 (KASH domain containing 5)
- HORMAD1 (HORMA domain containing 1)
- RUVBL1 (RuvB like AAA ATPase 1)
- PLRG1 (pleiotropic regulator 1)
- ACTR5 (actin related protein 5)
- RNF212B (ring finger protein 212B)
- SLX1A (structure-specific endonuclease subunit SLX1A)
- UCHL5 (ubiquitin C-terminal hydrolase L5)
- SMC1B (structural maintenance of chromosomes 1B)
- A0A3Q1MGF7
- POLE4 (DNA polymerase epsilon 4, accessory subunit)
- SETD5 (SET domain containing 5)
- EME2 (essential meiotic structure-specific endonuclease subunit 2)
- RAD50 (RAD50 double strand break repair protein)
- SYCE3 (synaptonemal complex central element protein 3)
- POLD4 (DNA polymerase delta 4, accessory subunit)
- POLE2 (DNA polymerase epsilon 2, accessory subunit)
- SIN3B (SIN3 transcription regulator family member B)
- MCM5 (minichromosome maintenance complex component 5)
- HLTF (helicase like transcription factor)
- RNF212 (ring finger protein 212)
- CDX2 (caudal type homeobox 2)
- VPS72 (vacuolar protein sorting 72 homolog)
- ORC4 (origin recognition complex subunit 4)
- CDC5L (cell division cycle 5 like)
- PHF12 (PHD finger protein 12)
- PRPF19 (pre-mRNA processing factor 19)
- NFRKB
- XPA (XPA, DNA damage recognition and repair factor)
- RRS1 (ribosome biogenesis regulator 1 homolog)
- NCAPG (non-SMC condensin I complex subunit G)
- TWNK (twinkle mtDNA helicase)
- LRPPRC (leucine rich pentatricopeptide repeat containing)
- RUVBL2 (RuvB like AAA ATPase 2)
- TRIM24 (tripartite motif containing 24)
- SMARCAL1 (SWI/SNF related, matrix associated, actin dependent regulator of chromatin, subfamily a like 1)
- PRIM1 (DNA primase subunit 1)
- POLA2 (DNA polymerase alpha 2, accessory subunit)
- SYCP2 (synaptonemal complex protein 2)
- BRCA2 (BRCA2 DNA repair associated)
- SUDS3 (SDS3 homolog, SIN3A corepressor complex component)
- PCNA
- SMARCA4 (SWI/SNF related, matrix associated, actin dependent regulator of chromatin, subfamily a, member 4)
- SYN1 (synapsin I)
- AGO3 (argonaute RISC catalytic component 3)
- MUS81 (MUS81 structure-specific endonuclease subunit)
- POLA1 (DNA polymerase alpha 1, catalytic subunit)
- NEK2 (NIMA related kinase 2)
- LRIF1
- NCAPG2 (non-SMC condensin II complex subunit G2)
- CARM1 (coactivator associated arginine methyltransferase 1)
- MSH4 (mutS homolog 4)
- C10H14orf39
- ACTR8 (actin related protein 8)
- WDHD1 (WD repeat and HMG-box DNA binding protein 1)
- DNMT3L (DNA methyltransferase 3 like)
- TIPIN (TIMELESS interacting protein)
- SHOC1 (shortage in chiasmata 1)
- SIRT7 (sirtuin 7)
- TONSL (tonsoku like, DNA repair protein)
- MCM6 (minichromosome maintenance complex component 6)
- ING1 (inhibitor of growth family member 1)
- SYCP1 (synaptonemal complex protein 1)
- SIN3A (SIN3 transcription regulator family member A)
- DMC1 (DNA meiotic recombinase 1)
- TEX12 (testis expressed 12)
- BRMS1 (BRMS1 transcriptional repressor and anoikis regulator)
- KMT2E (lysine methyltransferase 2E (inactive))
- RAD21 (RAD21 cohesin complex component)
- RAD51C (RAD51 paralog C)
- RCC1
- NIFK (nucleolar protein interacting with the FHA domain of MKI67)
- CDC45 (cell division cycle 45)
- HDAC1 (histone deacetylase 1)
- WAPL (WAPL cohesin release factor)
- SYCE1L (synaptonemal complex central element protein 1 like)

GO term: nuclear chromosome
A chromosome that encodes the nuclear genome and is found in the nucleus of a eukaryotic cell during the cell cycle phases when the nucleus is intact.
Identifier: GO:0000228
Parent terms: is a chromosome; part of nuclear lumen
Child terms with annotated genes: condensed nuclear chromosome (54); GINS complex (3); Swr1 complex (8); Barr body (3); nuclear origin of replication recognition complex (8); perichromatin fibrils (5); epsilon DNA polymerase complex (4); nucleolar chromatin (1); Ino80 complex (14); Swi5-Sfr1 complex (2); Slx1-Slx4 complex (2); Set3 complex (2); nuclear replication fork (35); Rpd3L-Expanded complex (2); Sin3-type complex (11); CMG complex (9)
